GO term: glycine transport
Species: Bos taurus
Database: Gene Ontology annotations
Description: The directed movement of glycine, aminoethanoic acid, into, out of or within a cell, or between cells, by means of some agent such as a transporter or pore.
Identifier: GO:0015816
Parent terms: is a neutral amino acid transport; is a carboxylic acid transport; is a nitrogen compound transport
Child terms with annotated genes: glycine import across plasma membrane (3); glycine import into mitochondrion (1)
Aspect: biological process
Evidence codes: IBA biological aspect of ancestor; IEA electronic annotation; ISS sequence or structural similarity

Genes annotated directly (4):
- SLC32A1 (solute carrier family 32 member 1): involved in, IBA
- SLC36A2 (solute carrier family 36 member 2): involved in, IBA
- SLC38A5 (solute carrier family 38 member 5): involved in, IBA
- SLC6A17 (solute carrier family 6 member 17): involved in, IBA; ISS

Genes annotated directly: involved in, IEA (4):
SLC6A20, SLC38A2, SLC36A1, SLC7A10

Further genes annotated to more specific terms (3):
SLC25A38 SLC6A5 SLC6A9
